# DNA binding (GO:0003677)

Organism: Mus musculus
Source: miEAA, GO Annotations indirect mature

microRNAs (527):
mmu-let-7a-5p, mmu-let-7b-5p, mmu-let-7c-5p, mmu-let-7d-5p, mmu-let-7e-5p, mmu-let-7f-5p, mmu-let-7g-5p, mmu-let-7i-5p, mmu-miR-101a-3p, mmu-miR-101b-3p, mmu-miR-103-3p, mmu-miR-105, mmu-miR-106a-5p, mmu-miR-106b-5p, mmu-miR-107-3p, mmu-miR-10a-3p, mmu-miR-10a-5p, mmu-miR-10b-5p, mmu-miR-1187, mmu-miR-1188-5p, mmu-miR-1191a, mmu-miR-1192, mmu-miR-1195, mmu-miR-1197-3p, mmu-miR-1198-5p,
mmu-miR-1199-5p, mmu-miR-122-5p, mmu-miR-124-3p, mmu-miR-124-5p, mmu-miR-1249-3p, mmu-miR-1251-5p, mmu-miR-125a-3p, mmu-miR-125a-5p, mmu-miR-125b-1-3p, mmu-miR-125b-2-3p, mmu-miR-125b-5p, mmu-miR-1264-3p, mmu-miR-126a-3p, mmu-miR-126a-5p, mmu-miR-128-3p, mmu-miR-129-1-3p, mmu-miR-129-2-3p, mmu-miR-129-5p, mmu-miR-130a-3p, mmu-miR-130b-3p, mmu-miR-132-3p, mmu-miR-133a-3p, mmu-miR-133a-5p, mmu-miR-133b-3p, mmu-miR-134-5p,
mmu-miR-135a-2-3p, mmu-miR-135a-5p, mmu-miR-135b-5p, mmu-miR-136-5p, mmu-miR-137-3p, mmu-miR-138-5p, mmu-miR-139-5p, mmu-miR-140-3p, mmu-miR-140-5p, mmu-miR-141-3p, mmu-miR-142a-3p, mmu-miR-142a-5p, mmu-miR-143-3p, mmu-miR-143-5p, mmu-miR-144-3p, mmu-miR-145a-5p, mmu-miR-146a-5p, mmu-miR-146b-5p, mmu-miR-148a-3p, mmu-miR-148b-3p, mmu-miR-149-5p, mmu-miR-150-5p, mmu-miR-151-5p, mmu-miR-152-3p, mmu-miR-155-3p,
mmu-miR-155-5p, mmu-miR-15a-5p, mmu-miR-15b-5p, mmu-miR-16-5p, mmu-miR-17-3p, mmu-miR-17-5p, mmu-miR-181a-5p, mmu-miR-181b-5p, mmu-miR-181c-3p, mmu-miR-181c-5p, mmu-miR-181d-5p, mmu-miR-182-5p, mmu-miR-1839-3p, mmu-miR-1839-5p, mmu-miR-185-5p, mmu-miR-186-5p, mmu-miR-188-3p, mmu-miR-188-5p, mmu-miR-1892, mmu-miR-1894-5p, mmu-miR-1896, mmu-miR-1897-3p, mmu-miR-1897-5p, mmu-miR-18a-5p, mmu-miR-18b-5p,
mmu-miR-1903, mmu-miR-1906, mmu-miR-190a-5p, mmu-miR-1912-3p, mmu-miR-192-5p, mmu-miR-1927, mmu-miR-1928, mmu-miR-1929-5p, mmu-miR-1930-5p, mmu-miR-1931, mmu-miR-1933-3p, mmu-miR-1934-5p, mmu-miR-1936, mmu-miR-194-5p, mmu-miR-1941-5p, mmu-miR-1943-5p, mmu-miR-1946a, mmu-miR-1948-3p, mmu-miR-1952, mmu-miR-1954, mmu-miR-1955-5p, mmu-miR-1956, mmu-miR-1958, mmu-miR-1960, mmu-miR-1961,
mmu-miR-1962, mmu-miR-1964-5p, mmu-miR-1967, mmu-miR-1969, mmu-miR-1971, mmu-miR-1981-5p, mmu-miR-1983, mmu-miR-199a-3p, mmu-miR-199a-5p, mmu-miR-19a-3p, mmu-miR-19b-3p, mmu-miR-1a-3p, mmu-miR-1b-5p, mmu-miR-200a-3p, mmu-miR-200b-3p, mmu-miR-200c-3p, mmu-miR-202-3p, mmu-miR-202-5p, mmu-miR-203-3p, mmu-miR-204-5p, mmu-miR-205-5p, mmu-miR-206-3p, mmu-miR-208a-3p, mmu-miR-208a-5p, mmu-miR-208b-3p,
mmu-miR-20a-5p, mmu-miR-20b-5p, mmu-miR-210-3p, mmu-miR-211-5p, mmu-miR-212-3p, mmu-miR-212-5p, mmu-miR-214-3p, mmu-miR-215-5p, mmu-miR-216a-5p, mmu-miR-216b-5p, mmu-miR-217-5p, mmu-miR-2183, mmu-miR-219a-5p, mmu-miR-21a-5p, mmu-miR-22-3p, mmu-miR-221-3p, mmu-miR-222-3p, mmu-miR-223-3p, mmu-miR-224-5p, mmu-miR-23a-3p, mmu-miR-23b-3p, mmu-miR-23b-5p, mmu-miR-24-1-5p, mmu-miR-24-2-5p, mmu-miR-24-3p,
mmu-miR-26a-5p, mmu-miR-26b-5p, mmu-miR-27a-3p, mmu-miR-27a-5p, mmu-miR-27b-3p, mmu-miR-28b, mmu-miR-28c, mmu-miR-290a-3p, mmu-miR-290a-5p, mmu-miR-291a-3p, mmu-miR-291a-5p, mmu-miR-291b-3p, mmu-miR-291b-5p, mmu-miR-292a-3p, mmu-miR-292a-5p, mmu-miR-294-3p, mmu-miR-294-5p, mmu-miR-295-3p, mmu-miR-295-5p, mmu-miR-296-5p, mmu-miR-297a-5p, mmu-miR-297b-3p, mmu-miR-297b-5p, mmu-miR-297c-5p, mmu-miR-298-5p,
mmu-miR-29a-3p, mmu-miR-29b-1-5p, mmu-miR-29b-3p, mmu-miR-29c-3p, mmu-miR-300-3p, mmu-miR-301a-3p, mmu-miR-301b-3p, mmu-miR-302a-3p, mmu-miR-302b-3p, mmu-miR-302d-3p, mmu-miR-3057-3p, mmu-miR-3057-5p, mmu-miR-3059-5p, mmu-miR-3060-3p, mmu-miR-3061-3p, mmu-miR-3061-5p, mmu-miR-3064-3p, mmu-miR-3064-5p, mmu-miR-3065-5p, mmu-miR-3067-5p, mmu-miR-3070-2-3p, mmu-miR-3070-3p, mmu-miR-3072-3p, mmu-miR-3074-1-3p, mmu-miR-3074-5p,
mmu-miR-3076-5p, mmu-miR-3078-5p, mmu-miR-3080-3p, mmu-miR-3082-3p, mmu-miR-3082-5p, mmu-miR-3085-3p, mmu-miR-3086-3p, mmu-miR-3086-5p, mmu-miR-3087-3p, mmu-miR-3089-5p, mmu-miR-3090-3p, mmu-miR-3091-5p, mmu-miR-3093-5p, mmu-miR-3095-3p, mmu-miR-3095-5p, mmu-miR-3097-3p, mmu-miR-3098-3p, mmu-miR-3098-5p, mmu-miR-30a-5p, mmu-miR-30b-5p, mmu-miR-30c-5p, mmu-miR-30d-5p, mmu-miR-30e-5p, mmu-miR-31-5p, mmu-miR-3100-5p,
mmu-miR-3101-5p, mmu-miR-3102-3p, mmu-miR-3102-5p, mmu-miR-3104-5p, mmu-miR-3105-3p, mmu-miR-3106-5p, mmu-miR-3108-5p, mmu-miR-3109-3p, mmu-miR-3110-5p, mmu-miR-3113-5p, mmu-miR-320-3p, mmu-miR-323-3p, mmu-miR-323-5p, mmu-miR-324-3p, mmu-miR-326-3p, mmu-miR-327, mmu-miR-328-3p, mmu-miR-329-3p, mmu-miR-33-5p, mmu-miR-330-5p, mmu-miR-335-3p, mmu-miR-335-5p, mmu-miR-337-3p, mmu-miR-338-3p, mmu-miR-339-5p,
mmu-miR-340-5p, mmu-miR-342-3p, mmu-miR-343, mmu-miR-344-3p, mmu-miR-344c-3p, mmu-miR-344d-3p, mmu-miR-344e-3p, mmu-miR-344f-3p, mmu-miR-344f-5p, mmu-miR-344g-3p, mmu-miR-346-5p, mmu-miR-3470a, mmu-miR-3470b, mmu-miR-3473a, mmu-miR-3473c, mmu-miR-3473d, mmu-miR-3474, mmu-miR-3475-3p, mmu-miR-34a-3p, mmu-miR-34a-5p, mmu-miR-34b-3p, mmu-miR-34b-5p, mmu-miR-34c-5p, mmu-miR-350-3p, mmu-miR-351-5p,
mmu-miR-3572-3p, mmu-miR-361-5p, mmu-miR-3618-3p, mmu-miR-362-3p, mmu-miR-362-5p, mmu-miR-363-5p, mmu-miR-365-3p, mmu-miR-369-3p, mmu-miR-370-3p, mmu-miR-374b-5p, mmu-miR-374c-5p, mmu-miR-375-3p, mmu-miR-376b-3p, mmu-miR-377-3p, mmu-miR-378a-3p, mmu-miR-380-3p, mmu-miR-384-3p, mmu-miR-384-5p, mmu-miR-3961, mmu-miR-3968, mmu-miR-3969, mmu-miR-3970, mmu-miR-3971, mmu-miR-410-3p, mmu-miR-412-3p,
mmu-miR-421-3p, mmu-miR-425-5p, mmu-miR-429-3p, mmu-miR-434-3p, mmu-miR-448-3p, mmu-miR-448-5p, mmu-miR-449a-5p, mmu-miR-449b, mmu-miR-449c-5p, mmu-miR-450b-3p, mmu-miR-450b-5p, mmu-miR-451a, mmu-miR-452-3p, mmu-miR-452-5p, mmu-miR-455-3p, mmu-miR-465a-3p, mmu-miR-465b-3p, mmu-miR-465c-3p, mmu-miR-466a-3p, mmu-miR-466a-5p, mmu-miR-466b-3p, mmu-miR-466c-3p, mmu-miR-466d-3p, mmu-miR-466d-5p, mmu-miR-466e-3p,
mmu-miR-466e-5p, mmu-miR-466f, mmu-miR-466f-3p, mmu-miR-466f-5p, mmu-miR-466h-3p, mmu-miR-466h-5p, mmu-miR-466i-3p, mmu-miR-466i-5p, mmu-miR-466j, mmu-miR-466k, mmu-miR-466l-3p, mmu-miR-466l-5p, mmu-miR-466m-3p, mmu-miR-466m-5p, mmu-miR-466n-3p, mmu-miR-466n-5p, mmu-miR-466o-3p, mmu-miR-466p-3p, mmu-miR-466p-5p, mmu-miR-466q, mmu-miR-467a-5p, mmu-miR-467b-5p, mmu-miR-467e-5p, mmu-miR-467f, mmu-miR-467g,
mmu-miR-467h, mmu-miR-470-5p, mmu-miR-471-5p, mmu-miR-485-5p, mmu-miR-486a-5p, mmu-miR-490-3p, mmu-miR-490-5p, mmu-miR-491-5p, mmu-miR-493-3p, mmu-miR-494-3p, mmu-miR-495-3p, mmu-miR-497b, mmu-miR-499-5p, mmu-miR-500-3p, mmu-miR-501-3p, mmu-miR-503-5p, mmu-miR-504-5p, mmu-miR-5046, mmu-miR-509-5p, mmu-miR-5098, mmu-miR-5101, mmu-miR-5104, mmu-miR-5107-5p, mmu-miR-511-3p, mmu-miR-511-5p,
mmu-miR-5110, mmu-miR-5113, mmu-miR-5114, mmu-miR-5119, mmu-miR-5120, mmu-miR-5124a, mmu-miR-5125, mmu-miR-5126, mmu-miR-5127, mmu-miR-5129-5p, mmu-miR-5130, mmu-miR-5132-5p, mmu-miR-5133, mmu-miR-5135, mmu-miR-532-5p, mmu-miR-539-5p, mmu-miR-540-3p, mmu-miR-541-5p, mmu-miR-543-3p, mmu-miR-544-3p, mmu-miR-544-5p, mmu-miR-546, mmu-miR-547-3p, mmu-miR-568, mmu-miR-574-5p,
mmu-miR-582-5p, mmu-miR-590-3p, mmu-miR-592-5p, mmu-miR-615-3p, mmu-miR-615-5p, mmu-miR-6418-3p, mmu-miR-653-5p, mmu-miR-654-3p, mmu-miR-654-5p, mmu-miR-664-3p, mmu-miR-665-3p, mmu-miR-668-3p, mmu-miR-669a-3-3p, mmu-miR-669a-3p, mmu-miR-669b-5p, mmu-miR-669c-3p, mmu-miR-669f-3p, mmu-miR-669g, mmu-miR-669h-3p, mmu-miR-669i, mmu-miR-669j, mmu-miR-669k-3p, mmu-miR-669m-3p, mmu-miR-669m-5p, mmu-miR-669n,
mmu-miR-669o-3p, mmu-miR-670-5p, mmu-miR-671-3p, mmu-miR-672-5p, mmu-miR-673-5p, mmu-miR-674-5p, mmu-miR-675-3p, mmu-miR-675-5p, mmu-miR-677-5p, mmu-miR-679-3p, mmu-miR-681, mmu-miR-683, mmu-miR-684, mmu-miR-686, mmu-miR-690, mmu-miR-6901-3p, mmu-miR-691, mmu-miR-692, mmu-miR-6927-3p, mmu-miR-693-3p, mmu-miR-6934-3p, mmu-miR-694, mmu-miR-6940-3p, mmu-miR-6945-3p, mmu-miR-695,
mmu-miR-6951-5p, mmu-miR-696, mmu-miR-698-3p, mmu-miR-7013-3p, mmu-miR-7026-5p, mmu-miR-703, mmu-miR-7035-3p, mmu-miR-7042-3p, mmu-miR-705, mmu-miR-706, mmu-miR-709, mmu-miR-712-5p, mmu-miR-713, mmu-miR-717, mmu-miR-721, mmu-miR-7217-5p, mmu-miR-7233-3p, mmu-miR-741-3p, mmu-miR-742-3p, mmu-miR-743a-3p, mmu-miR-743b-3p, mmu-miR-743b-5p, mmu-miR-7578, mmu-miR-758-3p, mmu-miR-759,
mmu-miR-760-3p, mmu-miR-760-5p, mmu-miR-761, mmu-miR-764-3p, mmu-miR-7648-5p, mmu-miR-7685-5p, mmu-miR-7a-5p, mmu-miR-7b-5p, mmu-miR-802-5p, mmu-miR-804, mmu-miR-871-5p, mmu-miR-875-3p, mmu-miR-875-5p, mmu-miR-876-5p, mmu-miR-877-5p, mmu-miR-879-5p, mmu-miR-882, mmu-miR-883a-3p, mmu-miR-883a-5p, mmu-miR-883b-3p, mmu-miR-883b-5p, mmu-miR-9-5p, mmu-miR-92a-3p, mmu-miR-93-5p, mmu-miR-96-5p,
mmu-miR-98-5p, mmu-miR-99a-5p
